Coronary Microvascular Disease
Homo sapiens, Harmonizome dataset DisGeNET Gene-Disease Associations

Link: https://www.disgenet.org/browser/0/1/0/C2827469
Set type: disease
Association: gene-disease associations curated from genetic association studies
Measurement: genetic association by data aggregation from genome-wide association and other genetic association studies

Genes (45):
- VPS51 (VPS51 subunit of GARP complex)
- TGFB1 (transforming growth factor beta 1)
- FKRP (fukutin related protein)
- POMT2 (protein O-mannosyltransferase 2)
- TP53 (tumor protein p53)
- CCDC6 (coiled-coil domain containing 6)
- SOX9 (SRY-box transcription factor 9)
- TIMP1 (TIMP metallopeptidase inhibitor 1)
- BGN (biglycan)
- JAK2 (Janus kinase 2)
- LAMA2 (laminin subunit alpha 2)
- CD177 (CD177 molecule)
- ANK1 (ankyrin 1)
- LAMB1 (laminin subunit beta 1)
- VAV1 (vav guanine nucleotide exchange factor 1)
- ITGA7 (integrin subunit alpha 7)
- PPARG (peroxisome proliferator activated receptor gamma)
- DAG1 (dystroglycan 1)
- DYSF (dysferlin)
- CAPN3 (calpain 3)
- FKTN (fukutin)
- MPI (mannose phosphate isomerase)
- LMNA (lamin A/C)
- SRC (SRC proto-oncogene, non-receptor tyrosine kinase)
- PDGFRB (platelet derived growth factor receptor beta)
- SGCA (sarcoglycan alpha)
- IFNA13 (interferon alpha 13)
- IFNA1 (interferon alpha 1)
- ROM1 (retinal outer segment membrane protein 1)
- IFNA2 (interferon alpha 2)
- B4GALNT2 (beta-1,4-N-acetyl-galactosaminyltransferase 2 (SID blood group))
- IGF2R (insulin like growth factor 2 receptor)
- DMD (dystrophin)
- TNFSF11 (TNF superfamily member 11)
- CHKB (choline kinase beta)
- LGALS4 (galectin 4)
- FGFR3 (fibroblast growth factor receptor 3)
- CAD (carbamoyl-phosphate synthetase 2, aspartate transcarbamylase, and dihydroorotase)
- ACE (angiotensin I converting enzyme)
- GJA1 (gap junction protein alpha 1)
- POMT1 (protein O-mannosyltransferase 1)
- ANKH (ANKH inorganic pyrophosphate transport regulator)
- ACTN3 (actinin alpha 3)
- ST3GAL4 (ST3 beta-galactoside alpha-2,3-sialyltransferase 4)
- COL6A3 (collagen type VI alpha 3 chain)
